Set: cellular water homeostasis
Species: Homo sapiens
Database: Harmonizome dataset GO Biological Process Annotations 2015
Description: Any process involved in the maintenance of an internal steady state of water within a cell. (Gene Ontology, GO_0009992)
Link: http://amigo.geneontology.org/amigo/term/GO:0009992
Set type: biological process

Genes (13):
ANXA7, AQP1, AQP10, AQP2, AQP3, AQP4, AQP5, AQP6, AQP7, AQP8, AQP9, MIP, SLC6A12
